# apical constriction

Organism: Xenopus laevis
Source: Gene Ontology annotations
Aspect: biological process
Evidence codes: IMP mutant phenotype

The actin-mediated process that results in the contraction of the apical end of a polarized columnar epithelial cell.

Genes annotated directly (1):
- lrp2.L (LDL receptor related protein 2 L homeolog): acts upstream of or within positive effect, IMP (part of neural tube closure; part of neural fold hinge point formation) PMID:33500317

Identifier: GO:0003383
Parent terms: is a actin-mediated cell contraction; part of epithelial cell morphogenesis
